Tscherskia triton: curated Gene Ontology annotations
Source: UniProt-GOA
Evidence codes: ISS sequence or structural similarity

Golgi apparatus (cellular component, GO:0005794)
- ADRB2 (Beta-2 adrenergic receptor): located in, ISS

early endosome (cellular component, GO:0005769)
- ADRB2: located in, ISS

plasma membrane (cellular component, GO:0005886)
- ADRB2: located in, ISS

adenylate cyclase-activating adrenergic receptor signaling pathway (biological process, GO:0071880)
- ADRB2: involved in, ISS

adenylate cyclase-inhibiting adrenergic receptor signaling pathway (biological process, GO:0071881)
- ADRB2: involved in, ISS

negative regulation of cardiac muscle cell apoptotic process (biological process, GO:0010667)
- ADRB2: involved in, ISS

positive regulation of autophagosome maturation (biological process, GO:1901098)
- ADRB2: involved in, ISS

positive regulation of cardiac muscle cell apoptotic process (biological process, GO:0010666)
- ADRB2: involved in, ISS

positive regulation of cardiac muscle cell contraction (biological process, GO:0106134)
- ADRB2: involved in, ISS

positive regulation of lipophagy (biological process, GO:1904504)
- ADRB2: involved in, ISS

beta2-adrenergic receptor activity (molecular function, GO:0004941)
- ADRB2: enables, ISS
